GO term: cytosolic proteasome complex
Species: Bos taurus
Database: Gene Ontology annotations
Description: A proteasome complex found in the cytosol of a cell.
Identifier: GO:0031597
Parent terms: is a proteasome complex; part of cytosol
Aspect: cellular component
Evidence codes: IEA electronic annotation

Genes annotated directly (1):
- UBQLN4 (ubiquilin 4): colocalizes with, IEA
